Organism: Homo sapiens
Source: Enrichr library Rummagene signatures
Set type: gene sets mined from supplementary tables of open-access papers
Resource: https://rummagene.com/

Labelled down (151):
ACBD6 ADCY7 AGPAT3 ALPK2 ALS2 AMZ2 AP3D1 APP ATXN7L3B AZI2 BRI3 CA11 CAB39L CAMK2N1 CCNY CD2BP2 CENPV CFD CHCHD6 CLCN3 CLIC3 CLN8 CMC4 COA8 CSNK2A1
CSNK2A3 CTH CUX1 CWC15 DAPK1 DDAH2 DIPK1B DUSP3 DYM EDF1 EPB41L4B EPCAM ERBB3 FADS3 FCGRT FNDC5 FRAS1 FTL GLUL GRID1 GSTO2 GTF2F1 GTF3C6 HACD2 HDDC2
HMOX2 HRK IFT22 IGF2R ISCU ITGB1BP1 JAK1 KHDRBS3 KIF3B KLHDC3 KLHDC9 L1CAM LAMA5 LARP1 LCN2 LHX9 LMF1 LZTS3 MALT1 MAPKAP1 MARCKSL1 MARF1 MED28 MEX3A MFAP3L
MGAT4B MMEL1 MPZL3 MRPL20 MRPL28 MRPS15 MSRB2 MTERF4 NDUFB8 NDUFB9 NFYA NRP1 NT5C3B ODC1 OGG1 OLA1 ORAI2 OSBPL1A PARD3 PARL PBDC1 PECR PEG10 PHLDB2 PIGY
PKN1 PLA2G12A PLCD3 PNMT PRDX5 PTTG1IP RAB7A RHOBTB1 RNF10 RPF2 RPL30 RPS7 RPS8 RSPH1 SCCPDH SEC11C SELENOH SEMA3A SERINC5 SET SETSIP SH3GL2 SMIM7 SQSTM1 SRR
ST8SIA4 TBL1X TBL1Y TDO2 TEAD2 TENT5A TLCD2 TLE4 TM7SF2 TMC4 TMEM205 TNNT1 TP53INP1 TPD52L1 TRA2B TSPAN33 TTC39A UCP2 UNC5B VGLL4 VRK2 VTI1B WIF1 ZDHHC11 ZDHHC11B
ZNF664

Gene list: PMC4486168-pone.0131961.s006.xlsx-Sheet1-ARID3B Down Regulated Genes
Study: PMC4486168
